Organism: Bos taurus
Source: Gene Ontology annotations
Aspect: biological process
Evidence codes: IEA electronic annotation; ISS sequence or structural similarity

Genes annotated directly (5):
- DSTN (destrin, actin depolymerizing factor): involved in, ISS
- F2RL1 (F2R like trypsin receptor 1): involved in, IEA
- PLEK (pleckstrin): involved in, IEA
- CFL2 (cofilin 2): involved in, IEA
- PDXP (pyridoxal phosphatase): involved in, IEA; ISS

Further genes annotated to more specific terms (2):
- ACTN2 (actinin alpha 2)
- CRACD (capping protein inhibiting regulator of actin dynamics)

GO term: positive regulation of actin filament depolymerization
Any process that activates or increases the frequency, rate or extent of actin depolymerization.
Identifier: GO:0030836
Synonyms: actin filament destabilization; positive regulation of actin depolymerization; up regulation of actin filament depolymerization; up-regulation of actin filament depolymerization; upregulation of actin filament depolymerization
Parent terms: is a regulation of actin filament depolymerization; is a positive regulation of cytoskeleton organization; is a positive regulation of protein depolymerization; is a positive regulation of supramolecular fiber organization
Regulates: positively regulates actin filament depolymerization
Child terms with annotated genes: actin filament uncapping (1); negative regulation of barbed-end actin filament capping (1)
